# sclerosing cholangitis

Organism: Rattus norvegicus
Source: Alliance of Genome Resources disease annotations
Evidence codes: IEA electronic annotation

Chronic inflammatory disease of the BILIARY TRACT. It is characterized by fibrosis and hardening of the intrahepatic and extrahepatic biliary ductal systems leading to bile duct strictures, CHOLESTASIS, and eventual BILIARY CIRRHOSIS.

Associated genes (1):
- Dcdc2a (doublecortin domain containing 2a): implicated via orthology, IEA based on DCDC2 (Hsa)

Further genes annotated to more specific terms (12):
- Abcb4 (ATP binding cassette subfamily B member 4)
- Cftr (CF transmembrane conductance regulator)
- Dnase1 (deoxyribonuclease 1)
- Gnrhr (gonadotropin releasing hormone receptor)
- Krt18 (keratin 18)
- Mir155 (microRNA 155)
- Mir200b (microRNA 200b)
- RT1-B (RT1 class II, locus B)
- RT1-Bb (RT1 class II, locus Bb)
- Tnf (tumor necrosis factor)
- Vdr (vitamin D receptor)
- Vegfa (vascular endothelial growth factor A)

Identifier: DOID:14268
Synonyms: fibrosing cholangitis; ISOLATED NEONATAL SCLEROSING CHOLANGITIS; Sclerosing Cholangiitides; Sclerosing Cholangiitis; Sclerosing Cholangitides
Parent terms: is a cholangitis
Child terms with annotated genes: primary sclerosing cholangitis (12)
